putrescine metabolic process
Mus musculus, Gene Ontology annotations

The chemical reactions and pathways involving putrescine, 1,4-diaminobutane; putrescine can be formed by decarboxylation of ornithine and is the metabolic precursor of spermidine and spermine.

Identifier: GO:0009445
Synonyms: putrescine metabolism
Parent terms: is a polyamine metabolic process
Child terms with annotated genes: putrescine biosynthetic process (4); putrescine catabolic process (2)
Aspect: biological process
Evidence codes: IBA biological aspect of ancestor; IEA electronic annotation; ISO sequence orthology; ISS sequence or structural similarity

Genes annotated directly (4):
- Aoc1 (amine oxidase, copper-containing 1): involved in, ISS; IBA; IEA; ISO
- Aoc1l1 (amine oxidase copper containing 1-like 1): involved in, IBA; ISO
- Aoc1l2 (amine oxidase copper containing 1-like 2): involved in, IBA; ISO
- Aoc1l3 (amine oxidase copper containing 1-like 3): involved in, ISO

Further genes annotated to more specific terms (5):
- Azin2 (antizyme inhibitor 2)
- Odc1 (ornithine decarboxylase, structural 1)
- Azin1 (antizyme inhibitor 1)
- Sat1 (spermidine/spermine N1-acetyl transferase 1)
- Paox (polyamine oxidase (exo-N4-amino))
